Organism: Bos taurus
Source: Gene Ontology annotations
Aspect: cellular component
Evidence codes: IEA electronic annotation

Genes annotated directly (2):
- PDZD7 (PDZ domain containing 7): part of, IEA
- USH2A (usherin): part of, IEA

GO term: USH2 complex
A protein complex composed of four proteins, loss of which results in Usher Syndrome type 2 (USH2 syndrome), a leading genetic cause of combined hearing and vision loss. This complex is conserved in many species; in mice, it is composed of USH2A, GPR98 (aka ADGRV1), WHRN, and PDZD7.
Identifier: GO:1990696
Synonyms: USH2 quaternary protein complex
Parent terms: is a protein-containing complex
